peroxisome biogenesis disorder 10A
Homo sapiens, Alliance of Genome Resources disease annotations

A Zellweger syndrome that has material basis in homozygous mutation in the PEX3 gene on chromosome 6q24.

Identifier: DOID:0080484
Synonyms: PBD10A; peroxisome biogenesis disorder 10A (Zellweger)
Parent terms: is a peroxisomal biogenesis disorder; is a Zellweger syndrome
Evidence codes: IAGP association of genotype and phenotype; IEA electronic annotation

Associated genes (1):
- PEX3 (peroxisomal biogenesis factor 3): implicated, IAGP | implicated via orthology, IEA based on Pex3 (Dme)
